intraciliary transport particle A
Xenopus laevis, Gene Ontology annotations

The smaller subcomplex of the intraciliary transport particle; characterized complexes have molecular weights of 710-760 kDa.

Identifier: GO:0030991
Synonyms: intraflagellar transport complex A; intraflagellar transport particle A
Parent terms: is a protein-containing complex; part of intraciliary transport particle
Aspect: cellular component
Evidence codes: IEA electronic annotation; ISS sequence or structural similarity

Genes annotated directly (4):
- ift43.L (intraflagellar transport 43 L homeolog): part of, IEA; ISS
- ttc21a.L (tetratricopeptide repeat domain 21A L homeolog): part of, ISS
- wdr19.L (WD repeat domain 19 L homeolog): part of, IEA
- wdr35.S (WD repeat domain 35 S homeolog): part of, IEA
